Organism: Homo sapiens
Source: Harmonizome dataset HMDB Metabolites of Enzymes
Set type: metabolite
Association: protein-metabolite associations by manual literature curation
Measurement: association by literature curation

Genes (108):
- AGK (acylglycerol kinase)
- AKAP13 (A-kinase anchoring protein 13)
- ARAF (A-Raf proto-oncogene, serine/threonine kinase)
- ARHGAP29 (Rho GTPase activating protein 29)
- ARHGAP45 (Rho GTPase activating protein 45)
- ARHGEF2 (Rho/Rac guanine nucleotide exchange factor 2)
- ARHGEF28 (Rho guanine nucleotide exchange factor 28)
- AWAT1 (acyl-CoA wax alcohol acyltransferase 1)
- AWAT2 (acyl-CoA wax alcohol acyltransferase 2)
- BRAF (B-Raf proto-oncogene, serine/threonine kinase)
- CDC42BPA (CDC42 binding protein kinase alpha)
- CDC42BPB (CDC42 binding protein kinase beta)
- CDC42BPG (CDC42 binding protein kinase gamma)
- CDIPT (CDP-diacylglycerol--inositol 3-phosphatidyltransferase)
- CDS1 (CDP-diacylglycerol synthase 1)
- CDS2 (CDP-diacylglycerol synthase 2)
- CEL (carboxyl ester lipase)
- CHPT1 (choline phosphotransferase 1)
- CIT (citron rho-interacting serine/threonine kinase)
- DAGLA (diacylglycerol lipase alpha)
- DAGLB (diacylglycerol lipase beta)
- DEF8 (differentially expressed in FDCP 8 homolog)
- DGAT1 (diacylglycerol O-acyltransferase 1)
- DGAT2 (diacylglycerol O-acyltransferase 2)
- DGAT2L6 (diacylglycerol O-acyltransferase 2 like 6)
- DGKA (diacylglycerol kinase alpha)
- DGKB (diacylglycerol kinase beta)
- DGKD (diacylglycerol kinase delta)
- DGKE (diacylglycerol kinase epsilon)
- DGKG (diacylglycerol kinase gamma)
- DGKH (diacylglycerol kinase eta)
- DGKI (diacylglycerol kinase iota)
- DGKK (diacylglycerol kinase kappa)
- DGKQ (diacylglycerol kinase theta)
- GAL3ST1 (galactose-3-O-sulfotransferase 1)
- GMIP (GEM interacting protein)
- KSR1 (kinase suppressor of ras 1)
- KSR2 (kinase suppressor of ras 2)
- LIPC (lipase C, hepatic type)
- LIPE (lipase E, hormone sensitive type)
- LIPF (lipase F, gastric type)
- LIPG (lipase G, endothelial type)
- LPL (lipoprotein lipase)
- MOGAT1 (monoacylglycerol O-acyltransferase 1)
- MOGAT2 (monoacylglycerol O-acyltransferase 2)
- MOGAT3 (monoacylglycerol O-acyltransferase 3)
- MYO9B (myosin IXB)
- PCYT1A (phosphate cytidylyltransferase 1A, choline)
- PGS1 (phosphatidylglycerophosphate synthase 1)
- PITPNM1 (phosphatidylinositol transfer protein membrane associated 1)
- PLCB1 (phospholipase C beta 1)
- PLCB2 (phospholipase C beta 2)
- PLCB3 (phospholipase C beta 3)
- PLCB4 (phospholipase C beta 4)
- PLCD1 (phospholipase C delta 1)
- PLCD3 (phospholipase C delta 3)
- PLCD4 (phospholipase C delta 4)
- PLCE1 (phospholipase C epsilon 1)
- PLCG1 (phospholipase C gamma 1)
- PLCG2 (phospholipase C gamma 2)
- PLCH1 (phospholipase C eta 1)
- PLCH2 (phospholipase C eta 2)
- PLCZ1 (phospholipase C zeta 1)
- PLEKHM1 (pleckstrin homology and RUN domain containing M1)
- PLEKHM3 (pleckstrin homology domain containing M3)
- PLPP1 (phospholipid phosphatase 1)
- PLPP2 (phospholipid phosphatase 2)
- PLPP3 (phospholipid phosphatase 3)
- PNLIP (pancreatic lipase)
- PNLIPRP1 (pancreatic lipase related protein 1)
- PNLIPRP2 (pancreatic lipase related protein 2 (gene/pseudogene))
- PNLIPRP3 (pancreatic lipase related protein 3)
- PNPLA2 (patatin like domain 2, triacylglycerol lipase)
- PNPLA3 (patatin like domain 3, 1-acylglycerol-3-phosphate O-acyltransferase)
- PNPLA4 (patatin like domain 4, phospholipase and triacylglycerol lipase)
- PRKCA (protein kinase C alpha)
- PRKCB (protein kinase C beta)
- PRKCD (protein kinase C delta)
- PRKCE (protein kinase C epsilon)
- PRKCG (protein kinase C gamma)
- PRKCH (protein kinase C eta)
- PRKCI (protein kinase C iota)
- PRKCQ (protein kinase C theta)
- PRKCZ (protein kinase C zeta)
- PRKD1 (protein kinase D1)
- PRKD2 (protein kinase D2)
- PRKD3 (protein kinase D3)
- RAF1 (Raf-1 proto-oncogene, serine/threonine kinase)
- RAPGEF2 (Rap guanine nucleotide exchange factor 2)
- RASGRP1 (RAS guanyl releasing protein 1)
- RASGRP2 (RAS guanyl releasing protein 2)
- RASGRP4 (RAS guanyl releasing protein 4)
- RASSF1 (Ras association domain family member 1)
- ROCK1 (Rho associated coiled-coil containing protein kinase 1)
- ROCK2 (Rho associated coiled-coil containing protein kinase 2)
- SGMS1 (sphingomyelin synthase 1)
- SGMS2 (sphingomyelin synthase 2)
- SLC27A1 (solute carrier family 27 member 1)
- STAC3 (SH3 and cysteine rich domain 3)
- TNS2 (tensin 2)
- TRPC3 (transient receptor potential cation channel subfamily C member 3)
- TRPC6 (transient receptor potential cation channel subfamily C member 6)
- TRPC7 (transient receptor potential cation channel subfamily C member 7)
- UNC13A (unc-13 homolog A)
- UNC13B (unc-13 homolog B)
- UNC13C (unc-13 homolog C)
- VAV2 (vav guanine nucleotide exchange factor 2)
- VAV3 (vav guanine nucleotide exchange factor 3)

Gene set: DG(18:0/0:0/20:4n3)
Link: http://www.hmdb.ca/metabolites/HMDB56058
